# lipoproteins

Organism: Homo sapiens
Source: Harmonizome dataset GeneRIF Biological Term Annotations
Set type: biological term
Association: gene-biological term associations from literature-supported statements describing functions of genes
Measurement: association by literature curation

Lipid-protein complexes involved in the transportation and metabolism of lipids in the body. They are spherical particles consisting of a hydrophobic core of TRIGLYCERIDES and CHOLESTEROL ESTERS surrounded by a layer of hydrophilic free CHOLESTEROL; PHOSPHOLIPIDS; and APOLIPOPROTEINS. Lipoproteins are classified by their varying buoyant density and sizes. (Experimental Factor Ontology, EFO_0003836)

Genes (98):
ABCA1, ABCB1, ABCG1, ADAM17, ADIPOQ, AIFM1, AKT1, ANGPTL3, APOA1, APOA2, APOA4, APOA5, APOB, APOBR, APOC1, APOC3, APOE, APOM, APP, BSPH1, CAST, CD14, CD36, CETP, CLU,
CRP, CYBA, DGAT1, EIF4EBP1, F11R, FABP2, FABP5, FADS1, FGB, FLT1, GPIHBP1, HDLC3, HNF4A, HPSE, IFNL3, IL6, KLF4, LBP, LCAT, LDLR, LDLRAP1, LEP, LEPQTL1, LIPC, LPA,
LPL, LRP1, LRP1B, MERTK, MMP1, MMP2, MMP9, MPO, MSR1, MTTP, NOS3, NPC1L1, NR1H2, NR1H3, OLR1, PCSK9, PLA2G10, PLA2G2A, PLA2G2D, PLA2G5, PLA2G7, PLAU, PLTP, PNPLA3, PON1,
PPARG, PROS1, PTAFR, PTGS2, PTX3, ROCK1, SCARB1, SELE, SLC6A4, SORT1, SREBF2, ST14, SULT2B1, TFPI, TFPI2, TGS1, TIMP3, TLR1, TLR2, TLR6, TNF, TXNRD1, VDR
